sensory perception of mechanical stimulus
Homo sapiens, Gene Ontology annotations

The series of events required for an organism to receive a sensory mechanical stimulus, convert it to a molecular signal, and recognize and characterize the signal. This is a neurological process.

Identifier: GO:0050954
Synonyms: mechanosensory perception; perception of mechanical stimulus
Parent terms: is a sensory perception
Child terms with annotated genes: sensory perception of sound (118); detection of mechanical stimulus involved in sensory perception (31); sensory perception of touch (5)
Aspect: biological process
Evidence codes: IEA electronic annotation; ISS sequence or structural similarity

Genes annotated directly (1):
- TMC7 (transmembrane channel like 7): involved in, ISS; IEA

Further genes annotated to more specific terms (136):
- ADGRV1 (adhesion G protein-coupled receptor V1)
- ALDH7A1 (aldehyde dehydrogenase 7 family member A1)
- ANKRD24 (ankyrin repeat domain 24)
- ATP2B2 (ATPase plasma membrane Ca2+ transporting 2)
- ATP6V0A4 (ATPase H+ transporting V0 subunit a4)
- ATP6V1B1 (ATPase H+ transporting V1 subunit B1)
- ATP8B1 (ATPase phospholipid transporting 8B1)
- BACE1 (beta-secretase 1)
- BIRC5 (baculoviral IAP repeat containing 5)
- BSND (barttin CLCNK type accessory subunit beta)
- CABP2 (calcium binding protein 2)
- CABP4 (calcium binding protein 4)
- CACNA1D (calcium voltage-gated channel subunit alpha1 D)
- CCDC50 (coiled-coil domain containing 50)
- CDC14A (cell division cycle 14A)
- CDH23 (cadherin related 23)
- CEACAM16 (CEA cell adhesion molecule 16, tectorial membrane component)
- CEMIP (cell migration inducing hyaluronidase 1)
- CHRNA10 (cholinergic receptor nicotinic alpha 10 subunit)
- CHRNB2 (cholinergic receptor nicotinic beta 2 subunit)
- CLIC5 (CLIC family member 5)
- CLRN1 (clarin 1)
- CLRN2 (clarin 2)
- CLRN3 (clarin 3)
- COCH (cochlin)
- COL11A1 (collagen type XI alpha 1 chain)
- COL11A2 (collagen type XI alpha 2 chain)
- COL1A1 (collagen type I alpha 1 chain)
- COL2A1 (collagen type II alpha 1 chain)
- COL4A3 (collagen type IV alpha 3 chain)
- CRYM (crystallin mu)
- CXCL12 (C-X-C motif chemokine ligand 12)
- DCDC2 (doublecortin domain containing 2)
- DIAPH1 (diaphanous related formin 1)
- EML2 (EMAP like 2)
- EPS8L2 (EPS8 signaling adaptor L2)
- ESPNL (espin like)
- EYA1 (EYA transcriptional coactivator and phosphatase 1)
- GJB6 (gap junction protein beta 6)
- GRAP (GRB2 related adaptor protein)
- GRM7 (glutamate metabotropic receptor 7)
- GRXCR1 (glutaredoxin and cysteine rich domain containing 1)
- GRXCR2 (glutaredoxin and cysteine rich domain containing 2)
- GSDME (gasdermin E)
- HOMER2 (homer scaffold protein 2)
- HOXA1 (homeobox A1)
- HPN (hepsin)
- HTR2A (5-hydroxytryptamine receptor 2A)
- ITGA2 (integrin subunit alpha 2)
- KCNA1 (potassium voltage-gated channel subfamily A member 1)
- KCNE1 (potassium voltage-gated channel subfamily E regulatory subunit 1)
- KCNK2 (potassium two pore domain channel subfamily K member 2)
- KCNK4 (potassium two pore domain channel subfamily K member 4)
- KCNQ1 (potassium voltage-gated channel subfamily Q member 1)
- KCNQ4 (potassium voltage-gated channel subfamily Q member 4)
- KIT (KIT proto-oncogene, receptor tyrosine kinase)
- LHFPL3 (LHFPL tetraspan subfamily member 3)
- LHFPL4 (LHFPL tetraspan subfamily member 4)
- LHFPL5 (LHFPL tetraspan subfamily member 5)
- LOXHD1 (lipoxygenase homology PLAT domains 1)
- LRIG1 (leucine rich repeats and immunoglobulin like domains 1)
- LRIG2 (leucine rich repeats and immunoglobulin like domains 2)
- LRIG3 (leucine rich repeats and immunoglobulin like domains 3)
- LRP2 (LDL receptor related protein 2)
- LRTOMT (leucine rich transmembrane and O-methyltransferase domain containing)
- MARVELD2 (MARVEL domain containing 2)
- MIR324 (microRNA 324)
- MIR342 (microRNA 342)
- MIR455 (microRNA 455)
- MIR762 (microRNA 762)
- MKKS (MKKS centrosomal shuttling protein)
- MYH1 (myosin heavy chain 1)
- MYH14 (myosin heavy chain 14)
- MYO15A (myosin XVA)
- MYO1A (myosin IA)
- MYO3A (myosin IIIA)
- MYO3B (myosin IIIB)
- MYO7A (myosin VIIA)
- MYO7B (myosin VIIB)
- NDUFB9 (NADH:ubiquinone oxidoreductase subunit B9)
- NIPBL (NIPBL cohesin loading factor)
- NPR2 (natriuretic peptide receptor 2)
- NTRK1 (neurotrophic receptor tyrosine kinase 1)
- OTOF (otoferlin)
- OTOGL (otogelin like)
- OTOR (otoraplin)
- OTOS (otospiralin)
- P2RX2 (purinergic receptor P2X 2)
- P2RX4 (purinergic receptor P2X 4)
- PAX3 (paired box 3)
- PCDH15 (protocadherin related 15)
- PDZD7 (PDZ domain containing 7)
- PIEZO2 (piezo type mechanosensitive ion channel component 2)
- PJVK (pejvakin)
- POU3F4 (POU class 3 homeobox 4)
- POU4F3 (POU class 4 homeobox 3)
- PTPRQ (protein tyrosine phosphatase receptor type Q)
- REST (RE1 silencing transcription factor)
- RIPOR2 (RHO family interacting cell polarization regulator 2)
- ROR1 (ROR family WNT receptor 1)
- SCN10A (sodium voltage-gated channel alpha subunit 10)
- SCN11A (sodium voltage-gated channel alpha subunit 11)
- SCN1A (sodium voltage-gated channel alpha subunit 1)
- SCN9A (sodium voltage-gated channel alpha subunit 9)
- SERPINB6 (serpin family B member 6)
- SLC26A4 (solute carrier family 26 member 4)
- SLC26A5 (solute carrier family 26 member 5)
- SLC52A3 (solute carrier family 52 member 3)
- SNAI2 (snail family transcriptional repressor 2)
- SOD1 (superoxide dismutase 1)
- SPNS2 (SPNS lysolipid transporter 2, sphingosine-1-phosphate)
- SPTBN4 (spectrin beta, non-erythrocytic 4)
- STX4 (syntaxin 4)
- TBL1X (transducin beta like 1 X-linked)
- TBX1 (T-box transcription factor 1)
- TECTA (tectorin alpha)
- TFAP2A (transcription factor AP-2 alpha)
- TMC1 (transmembrane channel like 1)
- TMC2 (transmembrane channel like 2)
- TMEM120A (transmembrane protein 120A)
- TMEM63B (transmembrane protein 63B)
- TMEM87A (transmembrane protein 87A)
- TMIE (transmembrane inner ear)
- TMPRSS3 (transmembrane serine protease 3)
- TNF (tumor necrosis factor)
- TPRN (taperin)
- TRPA1 (transient receptor potential cation channel subfamily A member 1)
- TSPEAR (thrombospondin type laminin G domain and EAR repeats)
- USH1C (USH1 protein network component harmonin)
- USH1G (USH1 protein network component sans)
- USH2A (usherin)
- USP53 (ubiquitin specific peptidase 53)
- WDR1 (WD repeat domain 1)
- WFS1 (wolframin ER transmembrane glycoprotein)
- WHRN (whirlin)
- ZNF354A (zinc finger protein 354A)
